erythroleukemia
Xenopus tropicalis, Alliance of Genome Resources disease annotations

An acute erythroid leukemia characterized by the presence of at least 50% erythroid precursors and at least 20% myeloblasts in the bone marrow.

Identifier: DOID:0080916
Synonyms: Acute Erythroblastic Leukemia; acute erythroblastic leukemias; acute myeloid leukemia, M6; Di Guglielmo's Disease; Di Guglielmo Disease; Di Guglielmos Disease
Parent terms: is a myeloid neoplasm; is a acute erythroid leukemia
Evidence codes: IEA electronic annotation

Associated genes (1):
- gfi1b (growth factor independent 1B transcription repressor): marker via orthology, IEA based on GFI1B (Hsa)
